# Eye-fibroblast

Organism: Homo sapiens
Source: Enrichr library Tabula Sapiens
Set type: marker genes of a cell type
Resource: https://tabula-sapiens-portal.ds.czbiohub.org/

Genes (100):
ACTG1, ALDH3A1, ANGPTL7, ANXA1, APOD, ATF3, B2M, CEBPD, CFH, CLU, COL12A1, COL6A2, CST3, DCN, DDX5, DNAJA1, DNAJB1, EEF1A1, EIF1, EMP1, ENO1, FOS, FOSB, FTH1, FTL,
H3-3B, HSP90AA1, HSP90AB1, HSPA1A, HSPA1B, HSPA8, HSPB1, HSPH1, ID3, IER3, IFITM3, IGFBP6, ITGBL1, JUN, KERA, LMNA, LUM, MGP, MMP3, MT-ATP6, MT-CO1, MT-CO2, MT-CO3, MT-CYB, MT-ND1,
MT-ND2, MT-ND3, MT-ND4, MT-ND5, MT1E, MT1G, MT1M, MT1X, MT2A, MYOC, NNMT, PTGDS, PTGS2, PTMA, RARRES1, RPL11, RPL12, RPL19, RPL28, RPL3, RPL30, RPL32, RPL34, RPL37, RPL37A,
RPL39, RPL41, RPLP1, RPS14, RPS18, RPS23, RPS24, RPS27, RPS27A, RPS28, RPS6, RPS8, S100A10, S100A4, S100A6, SERPING1, SOD2, STEAP4, THBS1, TIMP1, TMSB10, TPT1, TSC22D1, UBB, VIM
